GO term: male meiotic nuclear division
Species: Xenopus tropicalis
Database: Gene Ontology annotations
Description: A cell cycle process by which the cell nucleus divides as part of a meiotic cell cycle in the male germline.
Identifier: GO:0007140
Parent terms: is a meiotic nuclear division; part of male gamete generation
Child terms with annotated genes: male meiosis chromosome segregation (2); male meiosis I (4)
Aspect: biological process
Evidence codes: IBA biological aspect of ancestor; IEA electronic annotation

Genes annotated directly (4):
- LOC116408313 (protein TASOR-like): acts upstream of or within, IEA
- mael (maelstrom spermatogenic transposon silencer): involved in, IBA
- tex14 (testis expressed 14, intercellular bridge forming factor): acts upstream of or within, IEA | involved in, IBA
- tex15 (testis expressed 15, meiosis and synapsis associated): acts upstream of or within, IEA | involved in, IBA

Further genes annotated to more specific terms (6):
- LOC100488959 (meiosis-specific coiled-coil domain-containing protein MEIOC)
- LOC100496184
- m1ap (meiosis 1 associated protein)
- meioc.2 (meiosis-specific coiled-coil domain-containing protein MEIOC gene 2)
- tex11 (testis expressed 11)
- trmt9bl (tRNA methyltransferase 9B like)
